Organism: Homo sapiens
Source: Harmonizome dataset KEA Substrates of Kinases
Set type: kinase
Association: substrate-kinase associations from low-throughput or high-throughput phosphoproteomics data
Measurement: association by data aggregation

Genes (11):
PAK1, CDK4, BMPR1A, STAMBP, TGFBR1, OXSR1, TRAF6, STK35, SMAD2, CDK14, SMAD1

Gene list: BMPR1B
bone morphogenetic protein receptor, type IB. This gene encodes a member of the bone morphogenetic protein (BMP) receptor family of transmembrane serine/threonine kinases. The ligands of this receptor are BMPs, which are members of the TGF-beta superfamily. BMPs are involved in endochondral bone formation and embryogenesis. These proteins transduce their signals through the formation of heteromeric complexes of 2 different types of serine (threonine) kinase receptors: type I receptors of about 50-55 kD and type II receptors of about 70-80 kD. Type II receptors bind ligands in the absence of type I receptors, but they require their respective type I receptors for signaling, whereas type I receptors require their respective type II receptors for ligand binding. Mutations in this gene have been associated with primary pulmonary hypertension. Several transcript variants encoding two different isoforms have been found for this gene. [provided by RefSeq, Feb 2012] (NCBI Entrez Gene Database, 658)
Link: http://www.ncbi.nlm.nih.gov/gene/658
